Organism: Homo sapiens
Source: DisGeNET, all sources
Class: Disease or Syndrome

Score below 0.1, mostly text-mined (19):
HSPD1 IL10 CCR5 IL6 IL12B MBL2 HSPA14 HLA-DQA1 HSPE1 IFNG IL12A TGFB1 TLR2 TLR4 TNF KDM5D MFN2 MBL3P TARP

Disease: infertility tubal factor
UMLS: C0745287
